Organism: Homo sapiens
Source: miEAA, GO Annotations indirect mature

microRNAs (18):
- hsa-miR-132-3p
- hsa-miR-215-5p
- hsa-miR-1279
- hsa-miR-578
- hsa-miR-6761-5p
- hsa-miR-5186
- hsa-miR-4303
- hsa-miR-526b-5p
- hsa-miR-487a-3p
- hsa-miR-4251
- hsa-miR-192-5p
- hsa-miR-4762-3p
- hsa-miR-127-5p
- hsa-miR-154-3p
- hsa-miR-4329
- hsa-miR-7843-3p
- hsa-miR-4635
- hsa-miR-541-5p

microRNA set: protein localization to postsynaptic membrane (GO:1903539)
